GO term: corrinoid adenosyltransferase activity
Species: Macaca mulatta
Database: Gene Ontology annotations
Description: Catalysis of the reaction: 2 ATP + 2 corrinoid + reduced [electron-transfer flavoprotein] = 2 adenosylcorrinoid + 3 H+ + oxidized [electron-transfer flavoprotein] + 2 triphosphate. The corrinoid can be cob(II)yrinate a,c diamide, cob(II)inamide or cob(II)alamin.
Identifier: GO:0008817
Parent terms: is a transferase activity, transferring alkyl or aryl (other than methyl) groups
Aspect: molecular function
Evidence codes: IBA biological aspect of ancestor; IEA electronic annotation

Genes annotated directly (1):
- MMAB (metabolism of cobalamin associated B): enables, IBA; IEA
